agrp
Homo sapiens, Harmonizome dataset GeneRIF Biological Term Annotations

agouti related neuropeptide. This gene encodes an antagonist of the melanocortin-3 and melanocortin-4 receptor. It appears to regulate hypothalamic control of feeding behavior via melanocortin receptor and/or intracellular calcium regulation, and thus plays a role in weight homeostasis. Mutations in this gene have been associated with late on-set obesity. [provided by RefSeq, Dec 2009] (NCBI Entrez Gene Database, 181)

Set type: biological term
Association: gene-biological term associations from literature-supported statements describing functions of genes
Measurement: association by literature curation

Genes (12):
HTR2A, MC3R, AGRP, VWF, POMC, SOCS3, ATP6V0D1, STAT3, NPY5R, DEFB103B, NPY, MC4R
